# TCF7 (transcription factor 7)

Organism: Homo sapiens
Source: ChEA3 tissue library, liver
Content: genes co-expressed with the factor in samples of this tissue

Co-expressed genes (300):
LGR5, NOTUM, NKD1, ASPSCR1, RNF43, KCNU1, FRRS1L, DNAJB1P1, SP5, ZNRF3, HABP4, PRND, FOXRED2, RELN, GNG4, GLUL, SSUH2, FAM3B, SLC22A11, TERF2, MSH5, SNTG1, CACNB4, ATP5PDP2, CTD-2060C23.1,
LRRC45, ETV4, PHYHIPL, GREB1, AK4P2, KCNJ5, FBXO31, PCP4, RP11-175B9.3, OLIG3, ZSWIM5, ZNF556, ZNF394, RNFT2, RASL10B, POU5F1B, SLC16A11, FGF20, PEG3, RPL14P3, CCDC170, ZNF250, RP11-365D9.1, ZNF101, HTR1D,
RXFP4, ZC3H12D, FREM1, RPL7P7, PGM5P2, ARHGAP26, RHBG, FAAP20, IZUMO1, CSN2, INSRR, TCF23, PLPPR1, RP11-10D7.5, QTGAL, FLT3LG, KMT2E, DDX39A, LIX1, PRR9, CARM1LP, PMFBP1, PLCB1, CRLF3, CHADL,
CD300LG, VPS33A, CSTL1, NXPH3, ZNF705D, REG3A, CCL22, TRGVA, USP36, AC006011.4, APCDD1, HRC, SUGP1, ZIM3, RP11-1084J3.3, CARMIL2, TSEN54, ASTN2, XRCC1, ANKRD54, ZNF713, MORN3, SH2D4B, ZNF257, CNN2P6,
CTB-134H23.3, ASCL2, ZNF8, GAPDHP47, AC010287.1, MYH7B, RPAP2, DNAH17, RP11-102M11.1, LYRM4, BBS5, ANKRD44, SPDYA, SMG1P5, RP4-612B18.1, MIPOL1, MAST1, TBCK, ZNF668, INGX, TRMT10B, MLANA, STRA13, ZNF500, TRIM73,
ZNF7, RP11-357E16.1, RP11-2I17.1, NOPCHAP1, GS1-111G14.1, BMP4, RP11-307L3.2, PARVG, SLC30A3, AC017081.1, AC017081.3, AC018442.1, LEF1, RPS6KA5, PRR27, AP006285.1, AP006285.2, ASB4, RALY, HSPE1P25, MRPS18CP4, PCSK7, OTUB1, BATF, CHST12,
SPIRE2, RP5-961K14.2, CHIT1, RP1-140J1.4, PSPN, FAM169A, EBF1, UTRN, PNKP, AC073065.3, ROCK2, ZNF331, ACD, FGF3, PHF14, PPP1R16B, C1QTNF3, RP11-159F24.2, TBX4, BRD4, CTD-2027I19.2, RP4-655L22.4, GSTO2, DNAJC5G, GUSBP3,
LY9, C6orf163, SAC3D1, KCNA7, EML6, OR7D2, RPL3P6, AC016831.6, BLOC1S6, RBM14, ZNF789, RBM4, ADRA2C, DQX1, TFAP4, AC005776.1, IZUMO2, LRRTM4, ARID1B, TRAJ22, MAP4K1, IGDCC3, CACNA1S, EIF2B4, SLC39A4,
ZNF169, HSPD1, NSUN5, REL, PRR3, TTLL4, CRIPTO, MAP4K4, SLC6A11, NIBAN3, CTNNA2, STX4, SPRED2, TERB1, CD37, ARF1P2, PREB, RP11-864G5.1, ZNF74, USHBP1, PIH1D1, EXOSC6, KIAA1328, IRF5, SSC4D,
DNAJB6, SMYD2, C2orf81, MARK2P6, NFAT5, VAV1, GPX5, DRAXIN, NXF1, EML4, MUCL1, TRBV10-1, HLA-DQA1, RUBCN, TSGA10, MDM4, TRBJ2-5, ROBO1, LBHD1, CIMIP5, DGKD, MPV17L, XRCC6P3, NFKBID, ZC3H18,
ISCA1P3, PIK3CD, KPNA5, RP11-307A17.2, LSM2, NRBP1, WIF1, CHRNA7, NFKB1, CCT7P2, MRPS17P1, FOXP1, TPM3P7, RPLP0P2, MRPL10, XTBD1, RP11-159H10.4, AL353898.1, EFNA4, KDM2B, SMG1P3, CEP68, EPOP, ATG16L2, NPIPB5,
CH17-60O17.11, IGHVII-44-2D, RP5-1000K24.2, TRIB2, AC012066.1, OLA1P2, ADM5, RP11-577H5.1, TECRP1, TRBV21-1, KCNJ14, ZNF704, RBM22P2, SMG1P1, DYNC1I1, AC004813.1, PITPNC1, AC018463.5, IKZF3, RP11-101E5.7, PARD3B, CHST6, SULT6B1, B4GAT1, PRORSD1P
